hydrogen peroxide biosynthetic process
Macaca mulatta, Gene Ontology annotations

The chemical reactions and pathways resulting in the formation of hydrogen peroxide (H2O2), a potentially harmful byproduct of aerobic cellular respiration which can cause damage to DNA.

Identifier: GO:0050665
Synonyms: H2O2 biosynthetic process; hydrogen peroxide anabolism; hydrogen peroxide biosynthesis; hydrogen peroxide formation; hydrogen peroxide generation; hydrogen peroxide synthesis
Parent terms: is a hydrogen peroxide metabolic process; is a reactive oxygen species biosynthetic process
Aspect: biological process
Evidence codes: IBA biological aspect of ancestor; IEA electronic annotation; ISS sequence or structural similarity

Genes annotated directly (3):
- SOD1 (superoxide dismutase 1): involved in, IEA; ISS
- HAO1 (hydroxyacid oxidase 1): involved in, IBA
- HAO2 (hydroxyacid oxidase 2): involved in, IBA

Genes annotated directly: involved in, IEA (5):
ACOX1, DUOX1, DUOX2, DUOXA1, DUOXA2
